Organism: Mus musculus
Source: miEAA, miRTarBase mature

microRNAs (1):
mmu-miR-802-5p

microRNA set: Slco1a4
